GO term: RNA surveillance
Species: Drosophila melanogaster
Database: Gene Ontology annotations
Description: A process that identifies and degrades defective or aberrant RNAs.
Identifier: GO:0071025
Synonyms: aberrant RNA catabolic process; RNA quality control
Parent terms: is a RNA catabolic process
Child terms with annotated genes: cytoplasmic RNA surveillance (1); nuclear RNA surveillance (36); tRNA surveillance (6)
Aspect: biological process
Evidence codes: IEA electronic annotation

Genes annotated directly (1):
- pelo (pelota): involved in, IEA

Further genes annotated to more specific terms (37):
IntS6, Rrp4, Pp2A-29B, asun, IntS10, Ski6, Rrp42, Trf4-2, CG6700, Rrp46, Rrp6, Zcchc7, IntS12, Wdr82, Rrp40, defl, rump, Dis3, Mtr3, mago, Rrp45, Swt1, su(sable), IntS2, IntS4,
CG10214, Ars2, IntS11, IntS1, IntS3, mts, IntS14, CG1677, IntS8, omd, IntS9, Pof
